# nuclei enlarged WBPhenotype:0001567

Organism: Caenorhabditis elegans
Source: WormEnrichr library Phenotypes WormBase 2018
Set type: genes associated with a phenotype

Genes (101):
air-1 arf-5 atx-2 B0250.3 bcl-7 bud-31 cal-6 cars-1 cars-2 ccf-1 cdk-1 cgh-1 cki-1 cmd-1 cul-4 cyk-3 ddb-1 dlc-1 ect-2 ego-1 eif-2Bdelta epi-1 etr-1 exoc-8 exos-9
F01G10.9 F29C6.1 F49C12.12 gars-1 gbf-1 H10D12.2 ifet-1 ints-4 lam-1 lars-1 let-502 let-60 let-805 lin-65 lpd-7 mcm-6 mdt-15 met-2 mrg-1 mrps-10 nhr-23 npp-10 npp-7 orai-1 par-2
pas-6 pbs-3 pbs-5 pcn-1 perm-3 pes-8 plc-1 prp-4 prp-8 puf-11 puf-3 pygo-1 rab-1 ran-1 rars-1 rnp-4 rnr-1 rnr-2 rpl-11.1 rpl-14 rpl-18 rpl-23 rpl-35 rpl-36A rpl-7
rpl-8 rpl-9 rpn-1 rpn-2 rpn-3 rpt-1 rpt-5 rrsr-1 rsr-2 sec-12 sec-16A.1 sftb-1 snfc-5 snr-1 spcs-3 sqst-5 sup-40 syx-4 tads-1 teg-4 vha-1 vha-10 vha-2 vha-9 wee-1.3
Y54F10AR.1
